L-histidine transmembrane transport
Homo sapiens, Gene Ontology annotations

The directed movement of L-histidine across a membrane.

Identifier: GO:0089709
Parent terms: is a aromatic amino acid transport; is a azole transmembrane transport; is a L-alpha-amino acid transmembrane transport
Child terms with annotated genes: L-histidine transmembrane export from vacuole (1); L-histidine import across plasma membrane (2)
Aspect: biological process
Evidence codes: IBA biological aspect of ancestor; IDA direct assay; IEA electronic annotation; IMP mutant phenotype; ISS sequence or structural similarity

Genes annotated directly (4):
- SLC25A29 (solute carrier family 25 member 29): involved in, IDA PMID:24652292
- SLC38A3 (solute carrier family 38 member 3): involved in, IEA
- SLC38A5 (solute carrier family 38 member 5): involved in, IMP PMID:11243884; ISS; IBA
- SLC66A1 (solute carrier family 66 member 1): involved in, IDA PMID:34344826

Further genes annotated to more specific terms (2):
SLC7A1, SLC15A4
